# solute:proton symporter activity

Organism: Candida dubliniensis CD36
Source: Gene Ontology annotations
Aspect: molecular function
Evidence codes: IEA electronic annotation

Enables the transfer of a solute or solutes from one side of a membrane to the other according to the reaction: solute(out) + H+(out) = solute(in) + H+(in).

Genes annotated directly (1):
- CD36_28410 (uncharacterized protein): enables, IEA

Identifier: GO:0015295
Synonyms: solute:hydrogen symporter activity
Parent terms: is a proton transmembrane transporter activity; is a solute:monoatomic cation symporter activity
